# TCF7 (transcription factor 7)

Organism: Homo sapiens
Source: RegNetwork

Targets (21):
- CTBP2 (C-terminal binding protein 2)
- MMP7 (matrix metallopeptidase 7)
- PPARD (peroxisome proliferator activated receptor delta)
- BIRC5 (baculoviral IAP repeat containing 5)
- SMAD4 (SMAD family member 4)
- RUVBL1 (RuvB like AAA ATPase 1)
- CCND2 (cyclin D2)
- FOSL1 (FOS like 1, AP-1 transcription factor subunit)
- SNAI2 (snail family transcriptional repressor 2)
- CCND3 (cyclin D3)
- CREBBP (CREB binding lysine acetyltransferase)
- MYC (MYC proto-oncogene, bHLH transcription factor)
- JUP (junction plakoglobin)
- EP300 (EP300 lysine acetyltransferase)
- MITF (melanocyte inducing transcription factor)
- CCND1 (cyclin D1)
- CTBP1 (C-terminal binding protein 1)
- SOX17 (SRY-box transcription factor 17)
- NLK (nemo like kinase)
- JUN (Jun proto-oncogene, AP-1 transcription factor subunit)
- CTNNB1 (catenin beta 1)
